Prenatal Injuries (part 2 of 2)
Homo sapiens, Harmonizome dataset CTD Gene-Disease Associations

Link: http://ctdbase.org/detail.go?type=disease&acc=MESH:D049188
Set type: disease
Association: gene-disease associations by manual literature curation
Measurement: association by literature curation

Genes, continued:
ZMIZ1, PCP4, NEK4, GABPB1, CTNND2, MMP16, ETF1, ST8SIA4, STK38, JDP2, PLXNB2, SUCLA2, BAZ1B, OAS2, MBD2, RAB11A, RLIM, PARVA, MCM4, PMP22, TNS1, TOB1, AKR1D1, MYD88, KPNA3,
MEIS2, USP9X, PLD3, BMPER, KIF3A, APBB2, REV3L, REEP5, PMS2, EIF4EBP2, MAP3K4, NPTX2, SMURF2, BACH2, FCGRT, DRAM1, NDST1, PGAM2, ZMYND8, CLDN11, PSMB3, NR5A1, SERPINA3, PROCR, BARD1,
GNB1, PRKAA2, IER2, SRM, IL7, BRCA2, DPP4, JAK2, PCDH10, TMEM64, JAKMIP1, PRR15L, USP39, DHX33, HAND1, ATOH8, GTPBP3, PCDH8, SLC39A3, OLIG3, MARCHF6, ANXA10, CBLN1, CSTF2T, CXCL9,
CCL4, SDF2L1, SMAD1, COL5A2, CD63, ALDH7A1, PGF, GATA2, COL14A1, PSMD11, GCGR, LRP4, ABTB2, MRPS18B, TUBA8, TDRD7, IFI44L, ZDHHC2, FILIP1L, RBM14, ARHGAP5, SH3BP5, BUB1B, TLR2, PSMB1,
ERCC2, HPX, KRT5, GRM5, PTPRF, MAL, MTR, LPCAT1, SYT1, RSRC2, BEX3, PAQR9, TUBA1C, IBSP, AARS1, RPS24, CAMK2G, PMM1, COMTD1, SEC31A, LPP, ANK1, SYNGR1, PARP14, SFTPD,
MCCC2, TGOLN2, RTKN, SLC9A3, TAF9B, DDC, PVR, CAMK2B, TSC2, GNAI2, LIN28A, MAGEE1, SH2D3C, EIF3F, SURF6, PPP1R7, EFNA2, SMAP1, CCDC88C, TMOD4, SNCAIP, THEM4, ASMTL, CCDC93, OVOL1,
ZIC2, MAPKAPK2, TNFSF9, HAS2, POSTN, C1QA, PITPNC1, SLC25A33, PSMD8, HDAC6, SLC20A2, MT-ATP6, TRIM63, SCN1A, EXT1, CTBP2, PXMP2, CDC14B, SPAG9, RASSF4, PPP1R2, NDUFA3, FBXO9, LBR, PPP1R1A,
COX8A, GCK, COL5A1, PAPSS2, TFPI2, SLC6A6, ENC1, CYP11B2, MARCO, NUCKS1, APEH, PDE2A, CTNND1, CD34, TP53INP1, IFI6, DNAJB11, PSD3, TNNI2, RPS15A, MCF2L, ZBTB10, CXCL16, FAM107A, MAPK7,
PRICKLE1, PDXP, CFDP1, TUT4, GNG3, FITM2, IGDCC4, TRDN, PKNOX2, HDGFL3, FAU, MELTF, CHST8, PWP2, SNRNP200, MIR15A, HSD17B8, HIPK2, COIL, ONECUT2, CGA, HOXD10, XPO7, HOXB2, MYO9A,
CPSF1, RLN1, TUB, PAX2, LNX1, ZBTB2, ST8SIA3, HMCN1, KCNG1, SYT13, HSD3B2, SLC6A4, BCL3, RELN, COL11A1, MGST2, MXD1, NCOA1, TRAF3, SLC4A7, ITGB8, SNCG, PNN, CPD, GABRD,
DDAH2, HMGN3, PLP1, GNAO1, TACC1, OGN, SEMA5A, LHFPL6, MAPRE1, AACS, GOLGA4, TARS1, CLTB, S1PR3, DAP3, TXN2, NR5A2, AK4, MAFG, ARRDC3, TPM4, TNFRSF9, PNPLA2, PHAX, SAP30,
HLA-A, KLHL12, CRHBP, IGSF3, RFLNB, FNDC1, KCNC1, ACTR1A, BCAS1, FER, MAP4K2, OTX1, PRTG, RSPO3, MICALL1, IFNAR1, CPPED1, PIGC, MICAL1, PSTK, CFAP97, SLC12A1, MAP3K14, SHANK2, GPC3,
NECTIN3, COX6A1, DLL1, UBQLN1, CUX1, TMEM158, TARDBP, KIF1A, TPR, FNDC3B, UTRN, TIPIN, MOGAT1, VAMP8, NUDT4, ARHGEF3, CYP39A1, RAB3D, DDAH1, CENPE, GUCY1A1, SELE, IL5, PHLDA2, LIG1,
MMP10, PTGER3, PGAM1, HMGA1, HOPX, CD53, EEF1D, DHX9, B4GALT1, REEP6, PRKAR1A, ETNK1, LBH, IMPA1, MERTK, RNPEP, BST2, PHIP, CHRNA3, AGTR2, SHC1, FAM76B, ACTN3, TFAP4, MT-ND2,
ATP10A, B4GALNT1, SCFD2, LAPTM4B, KIF21B, BRD7, SH3BGR, TRIM26, IFI16, PRRX2, GTF2A2, EFS, MYO1F, RAB3IP, BRI3BP, SCCPDH, ELF2, EIF2B1, SF3B3, HAP1, DYM, CNOT7, LTV1, TSPAN1, IGSF11,
SOX3, CRYBG1, LMNA, AEN, SLC4A2, SSR3, NAV2, SLC7A8, TFDP2, SPTLC2, ANXA7, SLC38A4, DDX21, WWTR1, CRYL1, PZP, LMAN1, NSF, TOPBP1, DDX3X, SPC24, SFTPA1, UPP1, IDH2, CISH,
SLC25A37, PDGFC, SERPINI1, DACT1, GLB1, CAVIN2, PTBP1, ETV4, C1R, RDH11, MTHFD1L, PRKAB1, LIMA1, NPPC, NTRK3, GAS7, PPP2R2A, KIF3B, OGFR, B3GAT1, IGSF8, TAGLN3, CCL26, LPAR6, REEP1,
HNRNPH2, WNK4, HOXB9, TXNDC17, HACD4, CAB39L, PRSS35, FMN2, PRELP, SPOCK3, SOX7, CSN2, LDB2, MYH4, RCAN3, MIR342, GXYLT2, ZSWIM5, SDHA, DNAJC3, ADCY5, RIF1, TMEM37, CDH17, ACY1,
DKK3, GULP1, FZD4, IL10RB, HACL1, DAXX, CCT6A, CACNA1A, UGP2, CDH5, COX7C, PNPLA3, IQGAP1, TYROBP, CYP4B1, SDC1, TK1, MGST3, ZWINT, CRIPTO, KRT6A, TMED4, LIMS2, CGGBP1, RBKS,
EIF3I, MFAP5, IL17RD, ATPAF1, WTAP, CPNE3, OLA1, PRSS12, STK24, GPSM1, UNC119, MOK, COX7A2L, CAMTA1, HDAC8, CTNNA2, MRM3, RALB, MPP1, FAM110C, RPL34, TRAM2, MYOM1, CRMP1, RUNDC3B,
CFL2, S1PR5, PRR16, RBMS3, STYX, UBE2E2, INMT, PLOD3, PPAT, HNRNPA3, CREG1, SLC6A13, GAB1, ABHD2, SVIL, GLRA1, FXYD5, PLPP1, OLFM1, KLF15, IL17RB, IQGAP2, ALDH9A1, PPP2R2B, ARID1A,
NRIP1, SLC29A1, CSTB, LBP, ASPM, FOLR1, ITGA7, HFE, PRIM2, ARNT2, FZD1, RAPGEF4, RARRES1, RHEB, PERP, DDR1, TCF7L2, DLC1, RPS7, MYO5A, AGER, PIR, DMD, KIF23, SLC22A2,
MMP23B, KIDINS220, NOTCH4, ATP10D, DNAJC15, ECE2, IMPDH1, TULP3, ATP6V0D1, GTF2A1, PXK, CLASP2, IRX1, EYA2, SH3GL2, DCLRE1C, CHDH, ELK4, SENP6, NT5C2, PID1, C4A, CEP68, LRRC8C, CGNL1,
SLC12A8, HHATL, MYF6, ATXN7L3B, CHRNB2, FAM131B, SPINK2, PLPPR4, STON1, JADE1, CHSY3, LAYN, SYPL2, FAM181B, CWC22, MGAT4A, RETN, SELL, UNC5B, GNE, RPL7, CXCR1, ASL, BMP1, CA12,
FDX1, MVK, MTHFD1, GZMA, ATP2B2, HNRNPDL, TFAP2A, DICER1, COL8A1, RPS2, DCAF10, TP63, SESN1, TGFB1I1, DSP, DSC2, TNFRSF25, AGRN, FADS3, CAMK2N1, DHRS2, MDM4, SPRR1A, KDELR3, TNNC1,
SOX4, NR0B2, ZCCHC24, ADCY1, RIN3, TMEM33, LIN7B, CEBPZ, ZNRF1, DYNC1LI2, SPATS2L, LAD1, LRATD2, LACTB, SAR1B, MSRB3, MEIG1, ARHGEF26, KDM5A, PRPF40A, RO60, DET1, CD5, SLC25A12, HLA-DRA,
IL27RA, RNMT, SPAG4, SH3BP2, ANO3, RASGRP2, TMEFF2, IGF2BP2, UBE2S, LRPPRC, TNNT2, GZMB, NOTCH2, LY96, HSD17B12, ACAA1, POLG, ACADS, TSHR, MAP3K7, CRIP1, FBLN5, CORO1A, CARS1, SLCO4A1,
CASP10, STK39, WEE1, LIPC, GHITM, SHANK3, PGLS, SSB, CBX8, RBCK1, NODAL, MIR107, ARHGEF28, SSTR1, CCDC88A, CDX2, POLR2F, SRP9, SLC2A8, MTF2, SYNGAP1, PTCH2, CDC42EP2, LYPD1, PLD6,
TEAD1, OBSL1, CLEC4D, AP3M2, CHFR, ARHGEF6, FUT4, NAE1, CELSR3, POPDC3, CD22, SPN, NMNAT2, MFAP3L, NAPA, VARS1, CYP2U1, CDC40, PNMA2, ATE1, PLIN5, MTDH, GRHL1, CETN3, IL1RAPL2,
TNFSF13B, RHOBTB2, PES1, CAVIN4, ASTN1, NSUN7, KIF26A, BAALC, CALM2, HLA-B, PDX1, PLA1A, GRK5, OTC, CCNC, CSNK2A2, H2BC21, TIMELESS, TM4SF1, NAB2, CDA, MBNL2, IFNGR2, APLP2, AKR1B10,
BCL6, CCL20, SULT1E1, CENPF, TRPA1, OPTN, ERO1A, DKC1, TTC3, KIF22, DLAT, NR1H2, LIPA, CDK5, GINS1, MYH9, ITGAE, CPEB1, BEX1, MND1, DCX, H1-3, RAB5B, RPS26, VIL1,
PIAS2, LARP1B, STEAP3, FAM110B, SPR, GNG12, CPSF6, GFPT2, ECHDC3, SFXN3, MED13, UNC13B, PPP1R9A, PRICKLE2, DNER, NETO2, GOLGA2, RAB15, MEOX1, KIFAP3, STMN2, BCL11B, FKBP3, PANK3, SOX9,
C4B, SLC13A3, CACNA1C, SMARCA4, RBPMS, AZIN1, DCK, KRT7, CCL1, NIBAN1, TAGLN2, SRGN, ADRA2A, KYAT1, AMT, NCAPG2, EPYC, HOXB3, LXN, RAMP2, IL2RB, TMEM9B, EIF4A3, SLC25A10, TOP3B,
SRPK3, LINGO2, NKAIN4, PCYOX1L, UBE2D4, TTYH1, TMEM150C, SLC27A6, ZXDC, PCYT1B, KCTD11, PRPF19, RNF32, SNAP29, MRPL52, RNF150, ASPHD1, CCDC124, LSM12, ZNF521, BRIX1, PCSK1, SLC66A3, CHCHD3, SNCB,
BUB3, PNPO, OS9, DCAF8, KLF3, METRN, PSMD3, SLC27A4, MOXD1, CELSR1, SLC25A23, APCDD1, S100A3, ECHDC1, NUP54, BICD1, PHLDB2, SMPX, DUSP9, LDB3, NR4A3, CALM3, HTR1A, BDH1, LCP1,
CD8A, SFTPC, CNN1, KMT2A, HPSE, GBX2, CLINT1, RAB6A, IMPACT, TLN1, EIF1AX, RAP2B, TINAGL1, CD46, HCN4, TIMM13, WNT10B, KCNA1, MPZL2, GNG2, WNT2B, TAF9, TMEM45B, AGPAT4, APLP1,
IKZF1, ERC2, SLC16A4, SEPTIN9, LDHD, CRLF1, ANXA11, HNF1B, KIF5A, PRRC2C, ST6GALNAC2, PHYH, VHL, ERCC5, MED1, PVALB, ANG, GABRA2, ENPP1, LY6E, MIR128-1, ZNF784, ZNF280B, NPHS1, SLC25A25,
GABBR2, EIF2AK2, CYB5B, EVX1, AS3MT, ATP8B1, SELENOW, TUBB2B, OCIAD1, MIR182, SHC2, MIR210, GLRB, PISD, SLITRK6, MACC1, RPUSD2, OLFM4, TSPOAP1, RASL10B, ZIC5, STXBP4, SHROOM1, THEMIS2, CCDC3,
HP, ELAVL4, TNKS2, ARL3, KLHL7, GP1BB, TK2, IGF2BP3, CIITA, SLC5A2, PLEKHA1, PGC, SCAMP5, RPN1, RPL27, YPEL1, ADAM12, FLRT3, WWP1, LRRN3, DAPK2, H2AZ2, PRPF8, FZD6, SCN3B,
PPFIBP2, MCC, PNKD, LFNG, FABP6, XCL1, MOCS1, MADD, ZCCHC7, RPS13, RRAGC, MAX, DEPTOR, RERG, MYH14, HEBP1, TMEM43, PIP5K1B, GNRH1, LYZ, OLFML3, H3-3B, JUP, GRM1, ITIH3,
ESPL1, SMC2, MTF1, THOP1, ART3, HAGH, ADCY2, FAIM2, SLC25A36, KIFC1, MUC4, KLK6, CCL17, ANP32B, OGT, PRMT2, RFC1, AUTS2, CCL22, ONECUT1, AK2, MT1L, BLVRA, DIDO1, RHPN2,
CD2BP2, CCN5, COBL, PLEKHO1, RRAGD, CUL1, PLEKHA5, COL13A1, KCND3, ATG5, SLC1A6, ITGB3, P4HA1, IDH3A, MIR200A, GLRA2, MFF, MYH8, UPK1B, CAPSL, MRPS17, PAQR4, TNFRSF10C, TRPM3, POLM,
MIR206, CLIP3, FEZF2, PRR5L, LRRC8E, RPL37, ICA1, KDM1A, SLC17A7, PPAN, SEL1L3, GRIA4, PPP1R14B, WDR4, HNRNPD, PALMD, SAMHD1, MACROH2A1, CLK4, PIK3R2, NFE2, NPR2, ST8SIA2, CNDP2, CTPS2,
B3GNT2, SLC44A4, RFTN1, DSG2, LMO4, NECTIN2, TREM2, NELL2, COL4A6, SMOC1, FNTA, MARS1, SH2B3, SRPK1, RPS4X, RPL24, SATB2, AHCYL1, PDXK, TBXAS1, SHCBP1, SNAP25, ASF1B, EEF2K, CSF3,
PCSK9, ST6GAL1, DEPP1, NOLC1, SPAG5, LUM, PIK3CD, CCR7, ETNPPL, IRF2, TIAL1, N4BP2L2, TMTC2, POLE3, PPP2R1B, ATP6V0C, PDE10A, CLN8, CREB5, BSPRY, STK4, ATP1B2, RPLP1, NEAT1, SAP18,
DNAJC9, FOXD1, SLC35D1, RPS16, SERTAD2, SSBP1, SASH1, SPRY1, BMPR1A, TRAF1, FBXO5, TCP1, WIPI1, AKAP9, AOC2, TSNAX, LY6G6C, TXNL4A, GRSF1, NLRP1, MSI1, MIR20A, GPD1L, CPNE4, GSDMD,
IFT56, BOC, AOAH, CHCHD7, CAMKMT, MRPS23, LPAR4, PPP1R3D, GRIP1, HOXB7, GET3, DENND5B, CYP27A1, UGT1A3, PDK3, WNT2, CHRNA1, SPRED1, WNT7A, OSM, YRDC, ITM2B, ZFPM1, NUP210, PAFAH1B3,
MFN2, GRM2, GMPPB, ROBO2, TNFSF13, NCF4, SEPTIN11, JARID2, CRKL, CHST15, RBM24, DAB1, PRP4K, AHSA1, EHD4, CLIP4, SEMA3B, CYP27B1, HTR7, CES3, PAM, TRPC6, PLAGL1, CSK, SPATA4,
KLRB1, MIR380, GTF2A1L, MIR449A, PLPP4, RUBCNL, SLFN12, BACC1, GSTA5, IL4R, MLH1, PTPRC, SAA1, BDKRB1, PRSS23, OSMR, UBE2T, PPARGC1B, ETHE1, ADCY9, SSX2IP, TMED9, KCNK2, MST1, GALNT10,
BMP5, UQCRFS1, DMGDH, SERPINA10, COQ10B, RBM12, DNM2, THPO, HAT1, MACROD1, GTF2H1, VAV2, CHCHD10, MYBBP1A, ARHGAP26, ROR1, FGF12, BPTF, PALS2, FOXJ1, TLE4, PAPOLA, OGDH, SFTPB, BACE1,
GNAI1, S100P, DPF2, ADNP2, GNRH2, MRPL53, MYBPC1, COX4I2, EIPR1, HOXC4, LRRC26, ELP4, NKX6-2, TBC1D17, DLG3, PURG, SMAGP, RPE, RAB7A, XPO6, MSL1, MAFA, TMEM184B, DDX54, RNF5,
TMEM125, ARGLU1, BAZ2A, SLC35A1, APBA1, NHS, GALNT12, STXBP2, ATP23, MSMB, P2RX2, TUBB4B, CES1, CFH, GSTZ1, INPP1, PCM1, GLRX3, TOMM40, RGS19, KCNK5, MATN2, ME3, JMJD1C, RHO,
GPI, AIFM2, DUSP10, EHD1, NFE2L3, TBX21, NDUFS8, LTBP4, IL3, IL7R, DAD1, CNTN1, FRMD4B, CD70, LY6D, ELOVL1, HEY2, CDV3, BCL11A, CDC6, PAH, MFGE8, TACC3, UCP3, CD47,
ITIH2, S1PR2, LNPEP, XRCC4, RIN2, RBM25, LPXN, HLA-C, CD81, PMS1, CDC27, G2E3, SFXN2, MLEC, NME7, FUCA1, CARD10, MAL2, ELF1, LRBA, DEFB1, NNAT, DPP3, CLEC10A, FAM13A,
DLGAP5, PINX1, GPKOW, MIR221, HOXB4, STOML2, FOXB1, TFPI, SELENOF, CALCOCO1, CTSV, ILDR1, GRIN3B, HS3ST2, ITPRID2, EIF3H, HOXB1, RSPH1, PIKFYVE, ORAI2, PRTFDC1, ARPC3, TAF10, SERPINB3, TAF4B,
CUZD1, F2RL2, RAB22A, SALL2, STT3B, CDC50B, LRRC34, CHD3, EHBP1L1, HAPLN4, TLX2, TRIL, PAPLN, TMEM144, AMOT, HSPA1L, IL24, CRAT, ADAM10, FMR1, DLX5, MAP3K12, STBD1, CPOX, MAP2K7,
CHD2, H2BC4, RPL13A, CCN4, CPN1, RFC2, LIMCH1, HS3ST1, ALDH1L2, PGM2L1, MYO1E, TRA2A, AMD1, SLC39A6, CXXC5, TENT5A, KLF11, NARS1, CNR2, SREBF2, CLASRP, AMBN, AGAP4, LRRTM2, DUSP28,
FAM234B, NBPF10, LY6G6E, MIRLET7G, UNC5D, C3orf70, XKR4, FANCC, MRPL12, MYOD1, EIF3C, NEUROD1, ADRM1, SLC2A9, SERPINB8, SLC25A30, PPP1R14A, NMT2, DNAJC12, ENDOD1, ABCA5, LGR4, DYNC1H1, NAB1, ST14,
UCK2, PRKCQ, FRMD4A, PCP4L1, SRPK2, TPH2, DLGAP1, RNF207, SCUBE2, SNAPC3, PFKP, MIR183, MIR34B, IKBKG, BANK1, TRDMT1, KPNA6, SLC7A3, IL37, PSTPIP1, POLE2, UBE2Q1, FBXW5, AMN1, CNTFR,
LTB4R2, RNF170, ABCB7, POU2AF1, POLR3D, CST8, MIR10B, NDFIP2, AGO1, TCF15, CENPV, MDH1B, SLC43A2, SLC44A3, MAPKAP1, ARHGAP15, ATP6V1G1, MAN1C1, ANKMY2, KAT5, PAX7, RTN2, NFASC, CYB5R3, ERCC6,
PLAC8, S100A13, AVPI1, ARHGAP29, ABHD5, RAB8B, KIF18A, CASK, CD3D, DDR2, GPR137B, IKBKE, GNL3, CRYM, AKAP1, ARF6, CUL3, POLR2A, BBX, ST3GAL6, BZW1, MKNK1, ANTXR1, CAV3, INA,
TM4SF4, MYBL1, PPP1R3C, AKAP17A, AP1S1, DLX1, RANGAP1, ADAM2, RFX4, FBXL3, COCH, PLXND1, ITGB3BP, S100A2, SRP19, PI16, MPEG1, CYB5R2, CD6, SRSF7, CLTC, ARF4, ELOC, STAC3, TAF13,
LPIN2, RPL10A, PDE4A, GOLGA8A, EPB41L1, LRRC1, TSR1, HNRNPR, CHIT1, RABAC1, CBX3, SLC6A12, HOXD3, C11orf96, RABGGTB, ACSF2, ESRP1, MATN4, ABHD17A, DDX4, EIF3D, PSMA7, EIF3E, ANGPTL2, GPRASP1,
MAST4, AFF1, SLC35B3, MCOLN3, HMGN5, NUDT16L1, CANT1, SNX3, LMO3, WSCD1, TRHDE, RPH3AL, GABARAPL1, C2, PPP1R16B, CMAS, TMEM119, ARAF, DPP6, CLDN10, MEGF10, OLR1, TMEM54, CYTL1, LAMC2,
EXO1, NETO1, ESRP2, ACSL4, ITSN1, PTPN3, FOXP3, TRPV2, OAS1, N4BP2L1, F13A1, COX17, NUDT1, CABLES1, ATXN3, ADAMTS5, MBD1, ARHGAP18, LAMA2, PROX1, SLC6A2, PCNP, SHOX2, LDB1, C8G,
NSD3, MIR214, TMEM204, UBL5, NEK9, TBPL1, PAFAH1B2, UBR1, MIR27B, SOST, PROM2, SENP7, RBPMS2, RASSF9, SDF4, PMF1, REPS1, KRCC1, CPT1C, PDIA2, CCNB1IP1, SOX8, DIPK1A, CLTA, PEX7,
C1QTNF6, RBM43, TOR1AIP2, CARM1, CHMP4B, CASQ2, SYNGR2, CHCHD2, SORCS2, ACOD1, KRTCAP2, NEGR1, KLHL9, TMSB15A, XPO5, RHOH, CTPS1, MTA3, BICC1, ADCYAP1R1, ING4, LZTS1, TMEM40, LTC4S, PLA2G7,
KCNA5, DLX2, ANTXR2, SSR1, APOC3, ACBD3, TIMM10B, SLC16A7, SON, SLC26A2, RACGAP1, ALDH4A1, CCR6, SUMO1, PSPH, MDGA2, FHL5, IGSF21, LCAT, PSMB7, EHMT2, NFYB, NCOA4, PSMD4, UBE2D3,
TCN2, LTBR, TNFSF4, GNG11, PTGFR, SPRY4, CD274, ENPP3, PKP2, SYNJ2, FOXM1, AOX1, IL3RA, RPS28, AP3S1, TWIST2, MTCH1, JPT2, COMP, ATAD1, RASGEF1B, NIFK, UBIAD1, SYMPK, SH3BGRL2,
TREM1, P3H3, ACOT8, RRAGA, TEX2, GGTA1P, SELENOT, SLC36A1, LPCAT2, FBXO11, WNT3, PPP1R13L, TLNRD1, CTSF, TSPYL4, MRPL15, CERS4, MAN1A1, ARHGAP20, RREB1, NIPSNAP2, SYTL5, TSHZ3, GNPNAT1, RRP15,
NPY5R, BCL7A, MICALL2, POPDC1, MOCS2, CDH6, PLPP5, SCRG1, LRP12, SIN3B, NPNT, GDF3, ZMYM6, NTM, HTR1B, PDP1, C8B, MAP4, LTA4H, CST6, LAMP1, ARRB1, TCF3, TOMM20, NISCH,
BAAT, SDCBP, AZGP1, GFRA2, RHOQ, CD48, CCR3, PELI1, RGCC, DPYSL4, PPP1CA, RPN2, VGF, MRPS6, AFF4, BBOX1, MAPK6, RPL3, FRZB, SCPEP1, MMUT, NABP1, RBM39, STX3, SERTAD1,
IDO1, TACSTD2, GBP1, KCNC3, AGA, HCN2, ISLR, HSPA13, DYNC2LI1, TCEA1, SETMAR, EPDR1, PUM1, FAM114A1, TCIM, SIRT5, SEC61B, FN3K, DPAGT1, ATP6AP1, FOXK2, AIMP2, BCCIP, HPS1, KYAT3,
TRIM6, OSBP2, RIMS3, RGS13, COL22A1, PUS7, CREB3, IFT57, MAP4K5, UBASH3B, MYL3, RASSF8, CACNA1B, SAP30L, SIN3A, EID3, NOP16, ARPC5, HSPA12A, MCUB, PHF19, EREG, ELK1, CCR5, PLA2G6,
FRS3, SEZ6L, RIC8A, CBX5, HSD17B11, PRF1, PAPPA, ADAMTS18, PLAAT3, KCNE1, DZIP1L, CBLB, CDKN2D, CCPG1, TRAP1, RBBP8, RANBP1, SERPINB4, SIT1, NPIPB3, ITGA9, ZBTB7C, WNK3, LONRF2, ZNF385D,
GLT8D2, PRND, ADAM28, ADAMTS19, SDK2, TTLL6, CHST6, TUBA1B, SP3, UQCRC2, FCGR2A, PSMB6, GARS1, IFIH1, PMEPA1, SFXN1, DTL, TOM1, BAZ1A, UPF1, LUC7L, DSPP, MIR20B, EFNA4, TMT1B,
CYP4F3, ASB2, FKBP2, POU4F2, EAF1, GTF2H2, CPXM1, DOCK7, BCOR, PCMT1, TCIRG1, NOP53, PLSCR2, NSD1, TSPAN33, VAPB, FZD3, TFAM, SLC19A1, KCTD5, GET1, KLHL23, SMARCB1, PLA2G15, RBM38,
REM2, NAPG, MYEF2, NXPH3, VANGL2, INPPL1, RPL22L1, SEC61G, FAM168A, TMEM38B, MRPL33, OPN3, RNF144A, TOR1AIP1, RAB38, SPCS3, UNC5C, EPB41L3, SLC25A32, IGSF10, WBP1, PREX1, STON2, RAB40B, TMCC3,
RASEF, SLC49A4, SUSD3, SYBU, TRIM36, ATP6V1H, ELF5, FRAS1, RAB11FIP1, MTMR6, L2HGDH, DOK2, IKBIP, SLC7A10, MAP3K1, LRAT, PLD2, NASP, MPG, SLC46A1, CYP2F1, ST3GAL5, ACSS2, COMT, AGO2,
GREM1, ST3GAL1, IFNB1, PTGER4, NEXMIF, SYT5, NGLY1, CDH20, FZD9, MSRB2, MLX, PTPN18, SYT2, NDEL1, RAPGEF5, PGPEP1, LHX8, FSHR, PSMG1, PCDH17, PMM2, APBA3, FBXL5, RTN4RL1, NDUFAF4,
NSG1, LANCL1, TTPAL, FBXO3, NRAP, TNNT3, PLIN3, NARF, PPIL4, MOB3B, MNAT1, PPM1H, ST6GALNAC5, YIPF5, ST7, PRUNE2, STK11, COL11A2, KANK4, IFI27, OSBPL10, TPP1, GPT2, DBF4, FERMT1,
NNT, CCL8, OTULINL, GAK, ALOX12, TBL1XR1, RPL23, ADRB3, MIR181D, CD68, ZNF507, CLCN3, ETFB, PCDHB4, IFI27L2, PKD2L2, RGS1, CDCA7, HSD17B6, HOXD4, CXCR6, MIR302B, MT1H, ANK3, RPS6KA5,
IQCE, SRP14, IRAK2, ARHGDIB, CACNA1G, PGCKA1, PHLPP2, TNPO3, SYT15, FBXO43, NEUROG2, VAT1L, SHD, KREMEN1, CNTN6, RAB36, ECPAS, HAS3, PLD5, VARS2, WNT1, MTPN, PDHX, WBP4, MAGOH,
M6PR, HACD3, GABARAP, CLCN7, HOXA10, BEX4, NAPEPLD, MARK1, MARK3, CDH23, COPS4, PHC3, SMYD2, TSPAN18, ASH1L, GREM2, MMP17, DDX50, GNB4, EPPK1, NRG4, CAND1, API5, CDC73, SMURF1,
RPL39, SNX6, SCN2B, NECAB1, YTHDC1, LORICRIN, BLMH, MTMR7, NAV1, TIMM10, GMPR, THOC2, PPM1K, GPR88, SYT11, MAGI2, BATF3, FKBP8, ST6GALNAC4, REC8, ARHGAP45, MYRIP, LGI1, PIK3AP1, HIVEP3,
SHROOM3, AGXT, TG, SORBS1, NRP2, SERINC3, INHA, IL10RA, SGMS1, DNAJA2, TRPV4, KCNJ2, SLC22A12, BCL10, APLN, KLK1, TM6SF2, KCNA4, AMN, PTBP2, SIAE, MANBA, SLC16A11, RBM15, INHBE,
WDR36, FAM43A, MRPL4, ARHGAP10, GDF9, FBXO21, GJB6, CDC42EP5, SIPA1L1, ATXN10, MYL12A, RAB8A, FEM1B, DENND5A, RIPOR2, DUSP11, NANOS1, CUL4B, SEPTIN7, AKAP5, AKAP8, ZDHHC14, ARID4A, CSN3, TMEM47,
RPL26, ASH2L, SCN4B, YPEL3, STEAP2, SPOCK1, COMMD3, KCNN2, TP53I3, WFDC2, MT1F, PRDX5, MRC1, CHORDC1, MTSS1, PLN, UBAC2, FOXL1, BLOC1S3, MCAT, TPSG1, MTG1, ZNF644, PBX4, HOXC9,
MIR574, AUP1, SP6, NT5M, TCF20, BEND6, ATP6V0A4, ST18, HMG20B, CACNG1, KBTBD6, COX20, AP4S1, LECT2, MXRA5, DNASE1L1, BAHCC1, ENTPD5, MIA2, CRTAC1, SERPIND1, FOXO6, GNRHR, BRINP1, TES,
PTAFR, EIF4A2, C6orf141, ULK2, PAG1, PUS3, KCNJ12, PLEK, GGCX, PRPF38B, ADCY8, PDAP1, CSRNP2, TMEM50B, HDAC9, NUP98, RHEBL1, ASAP1, GOLT1B, PIK3C2G, SLC66A2, FEM1C, DGKZ, EPHB3, TENM2,
GRPEL2, SHB, RTN4IP1, SAMM50, PARM1, ORAI1, EIF5B, MREG, SLC6A1, ABTB3, RANBP2, GNPDA1, CLSTN1, PTS, DYSF, KRT80, EIF4H, DENND2B, SDCCAG8, XK, PEG10, ZKSCAN1, PDGFD, ATP6V1C2, RBM8A,
NRXN2, AGFG1, NEB, UBE2V2, TRIM14, SCARA3, CMTM7, TLCD4, ABCB10, GPR37, SLC22A3, SERPINB5, ATP1B1, PLCD4, SLC25A22, SPCS2, HLA-DMB, HCLS1, NUS1, OTUD7B, PSMD2, PRKX, BIRC6, RCBTB2, PSME2,
PCMTD1, C3AR1, NACC2, RAPGEF3, ERG, FASTK, OAZ2, OAZ1, ITM2C, LHFPL2, KCNS3, TTLL12, SPTBN2, APPL2, STARD13, LAT2, SOBP, SLC25A24, NXN, AXIN1, EYA4, TCEAL8, ALPK2, RAB3A, RAP2A,
GLCE, RAB12, BABAM2, ZC3H11A, TANC1, LYSMD2, CUL5, HAPLN1, KIF5C, BZW2, RAG1, JPH1, PEX11A, ANXA6, SMC4, SSTR2, TPD52, SIK1, BCAR1, AMBP, TOX, LAMA3, LAMA5, RAB31, ALPI,
GNAQ, E2F2, FMO2, FADD, KIF15, TNFAIP6, SRSF2, SORT1, MEIS3, CD209, BEGAIN, ADCY3, NT5DC1, SLC29A2, RGS12, NGB, USF2, WDR89, GPR6, LAP3, SNAP91, SBSPON, UBA5, UBA2, AP2B1,
SSR2, EEA1, MIR376C, LARGE1, UHRF2, PIK3IP1, CUX2, MC5R, FOXO4, NCKAP1, TFCP2L1, RAMP3, SPAG6, NCK1, ALOX12P2, LGI3, MAGED1, B3GALNT1, MKX, HEXIM1, C1orf54, SEPTIN2, CCR9, ST3GAL2, DDX18,
FOXK1, GNGT1, CNRIP1, WNT10A, RFFL, FBXL20, SLC35C1, STAMBPL1, MAMDC2, GPR19, GNA11, MCTP2, AZIN2, SLC30A10, DDX39B, AKTIP, SYTL2, CCNI, PADI2, SPINT1, RASSF5, HJV, WWC1, RPS6KA6, ABCG5,
CXCL6, PPP4R3B, SH3BGRL3, PDZD11, C3orf52, ARHGEF40, NPHP4, B4GALT6, NAA38, ADI1, EMILIN2, TBCE, ODF2L, DBNDD1, SSH3, CELF5, SLC35D3, FLAD1, IGFALS, RGS5, GLO1, SLC7A2, EFEMP1, MITF, MDK,
TNFRSF10A
